Organism: Homo sapiens
Source: DGIdb

Targets (4):
- HRH1 (histamine receptor H1): inhibitor; GuideToPharmacology
- HRH2 (histamine receptor H2): inhibitor; GuideToPharmacology
- HRH3 (histamine receptor H3): inhibitor; GuideToPharmacology
- HRH4 (histamine receptor H4): inhibitor; GuideToPharmacology

Compound: INCB-38579
